Organism: Rattus norvegicus
Source: Gene Ontology annotations
Aspect: biological process
Evidence codes: IBA biological aspect of ancestor; IEA electronic annotation; ISO sequence orthology; ISS sequence or structural similarity

Genes annotated directly (2):
- Gtf2b (general transcription factor IIB): involved in, ISS; IBA; IEA; ISO
- Pfdn5 (prefoldin subunit 5): involved in, IBA

GO term: RNA polymerase II core complex assembly
The aggregation, arrangement and bonding together of a set of components to form the eukaryotic RNA polymerase II core complex.
Identifier: GO:1990114
Synonyms: DNA-directed RNA polymerase II, core complex assembly
Parent terms: is a protein-containing complex assembly
